# GO0001609 g protein coupled adenosine receptor activity

Organism: Rattus norvegicus
Source: miEAA, miRWalk GO mature

microRNAs (3):
- rno-miR-290
- rno-miR-342-3p
- rno-miR-150-5p
